Organism: Canis lupus familiaris
Source: Gene Ontology annotations
Aspect: biological process
Evidence codes: IEA electronic annotation

Genes annotated directly: involved in, IEA (5):
DGAT1, AWAT2, DGAT2, MOGAT3, MOGAT2

GO term: monoacylglycerol biosynthetic process
The chemical reactions and pathways resulting in the formation of monoacylglycerol, any ester of glycerol in which any one of its hydroxyl groups has been acylated with a fatty acid, the other being non-esterified.
Identifier: GO:0006640
Synonyms: monoacylglycerol anabolism; monoacylglycerol biosynthesis; monoacylglycerol formation; monoacylglycerol synthesis; monoglyceride biosynthesis; monoglyceride biosynthetic process
Parent terms: is a monoacylglycerol metabolic process; is a acylglycerol biosynthetic process
